# E3.5 inner cell mass, Epiblast stem cells

Organism: Mus musculus
Source: singleCellBase
Tissue: Epiblast stem cells

Markers, PMID 30118958 (10):
- Calcoco2 (calcium binding and coiled-coil domain 2)
- Gm5612 (predicted gene 5612)
- Bhmt1b (betaine--homocysteine S-methyltransferase 1B)
- Coxfa4l3 (cytochrome c oxidase associated subunit FA4L3)
- Trim43c (tripartite motif-containing 43C)
- AC134841.1
- Pramel6 (PRAME like 6)
- Bhmt (betaine-homocysteine methyltransferase)
- Splc
- Gm15622 (predicted gene 15622)

Papers: A single cell transcriptional portrait of embryoid body differentiation and comparison to progenitors of the developing embryo
